# pre-malignant neoplasm

Organism: Rattus norvegicus
Source: Alliance of Genome Resources disease annotations
Evidence codes: IDA direct assay; IEA electronic annotation; IEP expression pattern; IMP mutant phenotype

A disease of cellular proliferation that results in abnormal growths in the body, which do not invade or destroy the surrounding tissue but, given enough time, will transform into a cancer.

Associated genes (41):
- Ptch1 (patched 1): implicated via orthology, IEA based on PTCH1 (Hsa)
- Tgfb2 (transforming growth factor, beta 2): marker, IEP PMID:17293967
- Myc (MYC proto-oncogene, bHLH transcription factor): implicated, IDA PMID:8449605
- Tp53 (tumor protein p53): marker, IEP PMID:28573231
- Gsk3b (glycogen synthase kinase 3 beta): implicated, IDA PMID:23554136
- Muc2 (mucin 2, oligomeric mucus/gel-forming): marker, IEP PMID:17847023
- Cdkn1a (cyclin-dependent kinase inhibitor 1A): marker, IEP PMID:23857431
- RT1-B (RT1 class II, locus B): implicated via orthology, IEA based on HLA-DQB1 (Hsa)
- Sftpd (surfactant protein D): marker via orthology, IEA based on SFTPD (Hsa)
- Smo (smoothened, frizzled class receptor): marker, IEP PMID:30537251
- Ace (angiotensin I converting enzyme): implicated, IMP PMID:24959250
- Bax (BCL2 associated X, apoptosis regulator): implicated, IDA PMID:29588340
- Mapk9 (mitogen-activated protein kinase 9): marker, IEP PMID:18081878
- Mapk1 (mitogen activated protein kinase 1): implicated via orthology, IEA based on MAPK1 (Hsa)
- Tff3 (trefoil factor 3): marker, IEP PMID:17847023
- Casp3 (caspase 3): implicated, IDA PMID:29588340
- Shh (sonic hedgehog signaling molecule): marker, IEP PMID:30537251
- Casp9 (caspase 9): implicated, IDA PMID:29588340
- Gli1 (GLI family zinc finger 1): marker, IEP PMID:30537251
- Foxp3 (forkhead box P3): implicated via orthology, IEA based on FOXP3 (Hsa)
- Sufu (SUFU negative regulator of hedgehog signaling): marker, IEP PMID:30537251
- Atm (ATM serine/threonine kinase): marker, IEP PMID:11751435
- Suv39h1 (SUV39H1 histone lysine methyltransferase): marker, IEP PMID:16497704
- Insr (insulin receptor): marker, IEP PMID:21411721
- Gstm1 (glutathione S-transferase mu 1): implicated via orthology, IEA based on GSTM1 (Hsa)
- Gstp1 (glutathione S-transferase pi 1): implicated via orthology, IEA based on GSTP1 (Hsa) | marker, IEP PMID:23981577; IEP PMID:22272023; IEP PMID:21092749
- Fas (Fas cell surface death receptor): implicated, IDA PMID:29588340
- Cdkn2a (cyclin-dependent kinase inhibitor 2A): implicated, IDA PMID:12547284
- Fos (Fos proto-oncogene, AP-1 transcription factor subunit): marker, IEP PMID:1576709 | implicated, IDA PMID:8449605
- Smad3 (SMAD family member 3): implicated, IDA PMID:24680176
- Ppm1d (protein phosphatase, Mg2+/Mn2+ dependent, 1D): marker via orthology, IEA based on PPM1D (Hsa)
- Mapk3 (mitogen activated protein kinase 3): implicated via orthology, IEA based on MAPK3 (Hsa)
- Smad4 (SMAD family member 4): marker, IEP PMID:24680176
- RT1-Bb (RT1 class II, locus Bb): implicated via orthology, IEA based on HLA-DQB1 (Hsa)
- Stat3 (signal transducer and activator of transcription 3): marker, IEP PMID:23596790
- Gstt1 (glutathione S-transferase theta 1): implicated via orthology, IEA based on GSTT1 (Hsa)
- Casp8 (caspase 8): implicated, IDA PMID:29588340
- Bid (BH3 interacting domain death agonist): implicated, IDA PMID:29588340
- Gli3 (GLI family zinc finger 3): marker, IEP PMID:30537251
- Gstm2 (glutathione S-transferase mu 2): implicated via orthology, IEA based on GSTM1 (Hsa)
- Nfkbia (NFKB inhibitor alpha): marker, IEP PMID:20045035

Further genes annotated to more specific terms (157):
Adam9 Akr1c1 Akr1c12l1 Akr1c13 Akr1c14 Akr1c19 Akr1c3 Akr1c3l1 Akt1 Alox5 Alpl Amacr Ang Ang2 Angpt1 Anxa1 Apex1 Ar Areg Aurka Aurkb Axin2 Bcl2 Birc5 Bnip3
Brca1 Brca2 Btg2 Cadm1 Carm1 Casp1 Casp6 Ccnb1 Ccnd1 Ccnd2 Ccne1 Ccng1 Cd274 Cd46 Cd46l1 Cdh1 Cdk4 Cdkn1b Cdkn2b Creb3l4 Csf1r Ctnna1 Ctnnb1 Cyp19a1 Cyp26a1
Ddb1 Ddb2 Dlg1 Erbb2 Erbb3 Erbb4 Ercc1 Ercc2 Ercc3 Ercc4 Ercc4l1 Ercc5 Ercc6 Esr1 Esr2 Fancf Faslg Fgf6 Fgf8 Flt1 Fosl1 Fzd4 H2ax Hdac1 Hdac1l
Hdac2 Hdac6 Hif1a Hoxb13 Igf1 Igf2r Igfbp3 Igfbp6 Il1b Klk10 Knstrn Lef1 Lrp1 Map2k4 Map2k6 Map2k7 Mgp Mir21 Mki67 Mlh1 Mmp2 Mmp9 Msh2 Nat1 Nat2
Nat3 Notch4 Nuf2 Oca2 Pak2 Pdcd1 Pdgfra Pdpn Pgr Phb1 Phb1l2 Polh Pou5f1 Prkca Prss8 Pten Ptges Ptgs2 Ptk2 Rb1 Rela RT1-Db1 RT1-Db2 Runx3 Rxra
Sfn Sfnl1 Sfrp1 Skp2 Slc30a4 Snai1 Socs1 Socs2 Socs3 Src Srsf1 St14 Stat5a Terc Terf2 Tert Tff1 Tgfb1 Thrb Timp2 Timp4 Tlr9 Top2a Tp63 Tp73
Tymp Vegfa Xiap Xpa Xpc Xrcc1 Zfp354a

Identifier: DOID:0060071
Synonyms: Precancerous Condition; precancerous conditions; Preneoplastic Condition; preneoplastic conditions
Parent terms: is a disease of cellular proliferation
Child terms with annotated genes: xeroderma pigmentosum (13); in situ carcinoma (141); actinic keratosis (4); Leukoplakia (15)
